Organism: Homo sapiens
Source: Harmonizome dataset GO Biological Process Annotations 2023
Set type: biological process
Association: gene-biological process associations from curated gene annotations
Measurement: association by literature curation

Genes (40):
- AGR2 (anterior gradient 2, protein disulphide isomerase family member)
- BBS7 (Bardet-Biedl syndrome 7)
- CCDC39 (coiled-coil domain 39 molecular ruler complex subunit)
- CCDC40 (coiled-coil domain 40 molecular ruler complex subunit)
- CDX2 (caudal type homeobox 2)
- CHD8 (chromodomain helicase DNA binding protein 8)
- CLMP (CXADR like cell adhesion molecule)
- COBL (cordon-bleu WH2 repeat protein)
- CXCL8 (C-X-C motif chemokine ligand 8)
- DNAAF1 (dynein axonemal assembly factor 1)
- DNAAF19 (dynein axonemal assembly factor 19)
- EDNRB (endothelin receptor type B)
- EPHB3 (EPH receptor B3)
- FGFR2 (fibroblast growth factor receptor 2)
- FOXF1 (forkhead box F1)
- GATA4 (GATA binding protein 4)
- GATA5 (GATA binding protein 5)
- GATA6 (GATA binding protein 6)
- GLI1 (GLI family zinc finger 1)
- GLI2 (GLI family zinc finger 2)
- GLI3 (GLI family zinc finger 3)
- KIT (KIT proto-oncogene, receptor tyrosine kinase)
- LOC105371045
- MEGF8 (multiple EGF like domains 8)
- MIXL1 (Mix paired-like homeobox)
- NIPBL (NIPBL cohesin loading factor)
- NKX2-6 (NK2 homeobox 6)
- NPY (neuropeptide Y)
- PCSK5 (proprotein convertase subtilisin/kexin type 5)
- PKD1 (polycystin 1, transient receptor potential channel interacting)
- PKDCC (protein kinase domain containing, cytoplasmic)
- PYY (peptide YY)
- RARB (retinoic acid receptor beta)
- RARRES2 (retinoic acid receptor responder 2)
- SALL1 (spalt like transcription factor 1)
- SMO (smoothened, frizzled class receptor)
- STRA6 (signaling receptor and transporter of retinol STRA6)
- TGFB2 (transforming growth factor beta 2)
- TNF (tumor necrosis factor)
- ZIC3 (Zic family zinc finger 3)

Gene list: digestive tract development
The process whose specific outcome is the progression of the digestive tract over time, from its formation to the mature structure. The digestive tract is the anatomical structure through which food passes and is processed. (Gene Ontology, GO_0048565)
Link: http://amigo.geneontology.org/amigo/term/GO_0048565
